# dinitrosyl-iron complex binding

Organism: Macaca mulatta
Source: Gene Ontology annotations
Aspect: molecular function
Evidence codes: IEA electronic annotation

Binding to a dinitrosyl-iron complex. Nitric oxide (NO) is stored as dinitrosyl-iron complexes, which form spontaneously from Glutathione (GSH), S-nitrosoglutathione, and trace amounts of ferrous ions, or by reaction of iron-sulfur centers with NO.

Genes annotated directly (1):
- GSTP1 (glutathione S-transferase pi 1): enables, IEA

Identifier: GO:0035731
Synonyms: dinitrosyl-diglutathionyl-iron complex binding; DNDGIC binding; DNIC binding
Parent terms: is a metal cluster binding
